Sry-beta (Serendipity beta)
Drosophila melanogaster, TFLink, small- and large-scale evidence

Targets (114):
CG44838, CG1463, wdn, Pex11c, P58IPK, l(1)G0320, Srlp, Polr1F, velo, rempA, Tspo, Karybeta3, PGAP2, net, MED23, La, ci, CG7914, spict, Tango11, wda, Fpgs1, Kdsr, CG7546, CG5554,
Rpp14a, Snap29, CG17597, CG9331, CG11858, Tpc1, mRpL43, ago, crm, dco, Pex13, Herp, CG2712, Ugt316A1, CG14814-RA, ttm50, RpS3A, CG12765-RA, Rat1, Rpn13, mRpS24, Apc2-RA, Apc2, sll, LRR,
CG4619, CG34317-RA, CG7139, CG32043-RC, temp, mTerf3, RtGEF, CG13077, sprt, Vsp37A, Tango4, CG11838-RB, r2d2, Ten-m, CG30183, CG42671, CG14194, ema, CG11555, PIG-N, ScpX, mbm, RpS28b, Aos1, CG15208,
spn-A, Gmer, tapas, CG13365, CG10274, Rpn11, mRpL42, CG13850, qtc, elgi, CG3071, Prp40, Gcna, lqfR, alpha4GT1, Datp, CG43658, Clp, nej, MED18, Sfxn2, CtsL1, Usp8, CG14971, LBR,
CG8128, fsd, CG5104, CG1582, sn, CG8545, Arl4, Nek2, CG5776, CG7950, dgt5, Coq9, CG4025, Naus
